# regulation of mitochondrial membrane permeability involved in apoptotic process

Organism: Canis lupus familiaris
Source: Gene Ontology annotations
Aspect: biological process
Evidence codes: IEA electronic annotation

Any regulation of mitochondrial membrane permeability that is involved in apoptotic process.

Genes annotated directly (1):
- NAIF1 (nuclear apoptosis inducing factor 1): involved in, IEA

Further genes annotated to more specific terms (9):
- BNIP3 (BCL2 interacting protein 3)
- A0A8I3MHY8
- STPG1 (sperm tail PG-rich repeat containing 1)
- HSF4 (heat shock transcription factor 4)
- A0A8I3PVH6
- ATF2 (activating transcription factor 2)
- BNIP3L (BCL2 interacting protein 3 like)
- ACAA2 (acetyl-CoA acyltransferase 2)
- BLOC1S2 (biogenesis of lysosomal organelles complex 1 subunit 2)

Identifier: GO:1902108
Synonyms: regulation of mitochondrial membrane permeability involved in apoptotic cell death; regulation of mitochondrial membrane permeability involved in apoptotic programmed cell death; regulation of mitochondrial membrane permeability involved in programmed cell death by apoptosis; regulation of transport across mitochondrial membrane involved in apoptotic cell death; regulation of transport across mitochondrial membrane involved in apoptotic process; regulation of transport across mitochondrial membrane involved in apoptotic programmed cell death
Parent terms: is a apoptotic mitochondrial changes; is a regulation of mitochondrial membrane permeability
Child terms with annotated genes: negative regulation of mitochondrial membrane permeability involved in apoptotic process (2); positive regulation of mitochondrial membrane permeability involved in apoptotic process (7)
